Organism: Homo sapiens
Source: Rat Genome Database disease ontology annotations
Evidence codes: EXP inferred from experiment; IAGP association of genotype and phenotype

Genes annotated directly (1):
- HUWE1 (HECT, UBA and WWE domain containing E3 ubiquitin protein ligase 1): EXP from CTD; IAGP from ClinVar; IAGP from OMIM; 9 more

Disease: syndromic X-linked intellectual disability Turner type
A syndromic X-linked intellectual disability characterized by moderate to severe intellectual deficit in boys and moderate intellectual deficit in girls, macrocephaly, and holoprosencephaly present in some cases that has material basis in mutation in the HUWE1 gene on chromosome Xp11.22.
Identifier: DOID:0060811
Synonyms: Brooks-Wisniewski-Brown syndrome; HUWE1-related condition; JMS; Juberg-Marsidi mental retardation syndrome; Juberg-Marsidi syndrome; mental retardation and macrocephaly syndrome
Parent terms: is a syndromic X-linked intellectual disability; is a X-linked recessive disease; is a syndrome; is a Facies; is a Macrocephaly; is a Growth Disorders; is a Muscle Spasticity
